# tRNA pseudouridine synthesis

Organism: Danio rerio
Source: Gene Ontology annotations
Aspect: biological process
Evidence codes: IBA biological aspect of ancestor; IEA electronic annotation; ISS sequence or structural similarity

The intramolecular conversion of uridine to pseudouridine in a tRNA molecule.

Genes annotated directly (3):
- pus1 (pseudouridine synthase 1): involved in, IEA; IBA
- rpusd1 (RNA pseudouridine synthase domain containing 1): involved in, ISS
- pusl1 (pseudouridine synthase like 1): involved in, IBA

Identifier: GO:0031119
Parent terms: is a pseudouridine synthesis; is a tRNA modification
